# regulation of saliva secretion

Organism: Gallus gallus
Source: Gene Ontology annotations
Aspect: biological process
Evidence codes: IEA electronic annotation

Any process that modulates the frequency, rate or extent of the regulated release of saliva from a cell or a tissue.

Genes annotated directly (2):
- OPRK1 (opioid receptor kappa 1): involved in, IEA
- FGF10 (fibroblast growth factor 10): involved in, IEA

Further genes annotated to more specific terms (1):
AQP1

Identifier: GO:0046877
Parent terms: is a regulation of digestive system process; is a regulation of body fluid levels; is a regulation of secretion
Regulates: regulates saliva secretion
Child terms with annotated genes: positive regulation of saliva secretion (1)
